Organism: Mus musculus
Source: Gene Ontology annotations
Aspect: cellular component
Evidence codes: IEA electronic annotation; IPI physical interaction; ISO sequence orthology

Genes annotated directly (2):
- Plau (plasminogen activator, urokinase): part of, IPI PMID:20133942; IEA; ISO
- Plaur (plasminogen activator, urokinase receptor): part of, IPI PMID:20133942; IEA; ISO

Genes annotated directly: part of, ISO (13):
Cfh F10 Cfhr4 Masp2 Fcna F7 Proc F3 F2 C3 F11 Cfi Masp1

Genes annotated directly: part of, IEA; ISO (4):
- Thbd (thrombomodulin)
- Mbl2 (mannose-binding lectin (protein C) 2)
- Htra2 (HtrA serine peptidase 2)
- Fcnb (ficolin B)

Further genes annotated to more specific terms (9):
- Spcs1 (signal peptidase complex subunit 1 homolog (S. cerevisiae))
- Sec11c (SEC11 homolog C, signal peptidase complex subunit)
- Spcs3 (signal peptidase complex subunit 3 homolog (S. cerevisiae))
- Sec11a (SEC11 homolog A, signal peptidase complex subunit)
- Immp1l (IMP1 inner mitochondrial membrane peptidase-like (S. cerevisiae))
- Spcs2 (signal peptidase complex subunit 2 homolog (S. cerevisiae))
- Immp2l (IMP2 inner mitochondrial membrane peptidase-like (S. cerevisiae))
- Arxes1 (adipocyte-related X-chromosome expressed sequence 1)
- Arxes2 (adipocyte-related X-chromosome expressed sequence 2)

GO term: serine-type endopeptidase complex
A protein complex which is capable of serine-type endopeptidase activity.
Identifier: GO:1905370
Parent terms: is a serine-type peptidase complex; is a endopeptidase complex
Child terms with annotated genes: signal peptidase complex (7); mitochondrial inner membrane peptidase complex (2)
